GO term: thyrotropin-releasing hormone receptor activity
Species: Homo sapiens
Database: Gene Ontology annotations
Description: Combining with thyrotropin-releasing hormone to initiate a change in cell activity.
Identifier: GO:0004997
Parent terms: is a G protein-coupled receptor activity
Aspect: molecular function
Evidence codes: IBA biological aspect of ancestor; IEA electronic annotation; TAS traceable author statement

Genes annotated directly (1):
- TRHR (thyrotropin releasing hormone receptor): enables, TAS PMID:8395824; IEA; IBA
